Gene set: fibrillation
Species: Mus musculus (genes given as human orthologs)
Database: Harmonizome dataset MPO Gene-Phenotype Associations
Description: asynchronous contraction or quivering of individual cardiac muscle fibers (Mammalian Phenotype Ontology, MP_0006109)
Link: http://www.informatics.jax.org/searches/Phat.cgi?id=MP:0006109
Set type: phenotype
Association: gene-phenotype associations from phenotyping studies of knockout mice
Measurement: association by various assays depending on phenotype

Genes (9):
- ACE (angiotensin I converting enzyme)
- FKBP1B (FKBP prolyl isomerase 1B)
- NUP155 (nucleoporin 155)
- PITX2 (paired like homeodomain 2)
- PLN (phospholamban)
- RYR2 (ryanodine receptor 2)
- SCN1A (sodium voltage-gated channel alpha subunit 1)
- SCN5A (sodium voltage-gated channel alpha subunit 5)
- TGM2 (transglutaminase 2)
